Organism: Mus musculus
Source: Mouse Genome Informatics, Mammalian Phenotype annotations of single-gene genotypes
Further genes annotated only to more specific terms: 369

Genes whose perturbation gives this phenotype (5):
- Cfap43 (cilia and flagella associated protein 43): Cfap43<em1Sono>/Cfap43<em1Sono> PMID:31004071
- Mcidas (multiciliate differentiation and DNA synthesis associated cell cycle protein): Mcidas<em1Sroy>/Mcidas<em1Sroy> PMID:30877126
- Dzip1 (DAZ interacting protein 1): Dzip1<em1Sasl>/Dzip1<+> PMID:31118289
- Gmnc (geminin coiled-coil domain containing): Gmnc<tm1.1Strc>/Gmnc<tm1.1Strc> PMID:26933123
- Dnai1 (dynein axonemal intermediate chain 1): Dnai1<b2b284Clo>/Dnai1<b2b284Clo> PMID:24306492

Phenotype: abnormal motile cilium morphology
any structural anomaly of a cilium which has a variable arrangement of axonemal microtubules, contains molecular motors, and beats with a characteristic whip-like pattern that promotes cell motility or transport of fluids and other cells across a cell surface; motile cilia are typically found in multiple copies on epithelial cells that line the lumenal ducts of various tissues and may also function as sensory organelles
Identifier: MP:0013206
Synonyms: abnormal microtubule-based flagellum morphology; abnormal motile cilia morphology; abnormal motile secondary cilium morphology
Parent terms: is a abnormal cilium morphology
Child terms with annotated genes: abnormal motile primary cilium morphology (46); abnormal sperm flagellum morphology (296); abnormal respiratory motile cilium morphology (29); abnormal ependyma motile cilium morphology (33); abnormal oviduct epithelium motile cilium morphology (5)
